# negative regulation of lipid storage (GO:0010888)

Organism: Drosophila melanogaster
Source: FlyEnrichr library GO Biological Process 2018
Set type: genes annotated to a Gene Ontology biological process

Genes (9):
adp, ImpL2, mdy, trbl, bmm, wdb, foxo, Pten, THADA
